intermediate mesoderm
Danio rerio, ZFIN single-gene phenotypes, by affected structure or process

Identifier: ZFA:0001206
Synonyms: IM
Parent terms: is a mesoderm
Child terms with annotated genes: presumptive pronephric mesoderm (2)
Aspect: zebrafish anatomy

Genes whose perturbation gives this phenotype (4):
- cdx4 (caudal type homeobox 4): (mislocalised) cdx4<tv205c/tv205c> (TU) ZDB-PUB-110511-6; (decreased amount) cdx4<tv205c/tv205c> (TU) ZDB-PUB-110511-6
- osr1 (odd-skipped related transcription factor 1): (morphology) AB/TU + MO2-osr1 ZDB-PUB-080915-23; (decreased distribution) osr1<zf3911/zf3911> ZDB-PUB-221115-26; (apoptotic process increased process quality) WT + MO2-osr1 ZDB-PUB-221115-26; 2 more
- slc12a2 (solute carrier family 12 member 2): (morphology) slc12a2<to27d/to27d> ZDB-PUB-090731-6
- tbx16 (T-box transcription factor 16): (decreased amount) tbx16<b104/b104> ZDB-PUB-100929-5; (spatial pattern) tbx16<b104/b104> ZDB-PUB-170712-14

Further genes annotated to more specific terms (2):
- vangl2 (VANGL planar cell polarity protein 2)
- wt1a (WT1 transcription factor a)
